microRNA set: carnosine N-methyltransferase activity (GO:0030735)
Species: Homo sapiens
Database: miEAA, GO Annotations indirect mature

microRNAs (33):
hsa-miR-208b-5p hsa-miR-6808-5p hsa-miR-3714 hsa-miR-610 hsa-miR-3910 hsa-miR-940 hsa-miR-655-5p hsa-miR-5010-3p hsa-miR-149-5p hsa-miR-3140-3p hsa-miR-582-5p hsa-miR-1304-5p hsa-miR-873-5p hsa-miR-127-5p hsa-miR-124-3p hsa-miR-377-5p hsa-miR-665 hsa-miR-196a-5p hsa-miR-6893-5p hsa-miR-8081 hsa-let-7d-5p hsa-miR-6806-3p hsa-miR-627-5p hsa-miR-101-3p hsa-miR-208a-5p
hsa-miR-937-5p hsa-miR-4433a-3p hsa-miR-2115-5p hsa-miR-3928-5p hsa-miR-2113 hsa-miR-8060 hsa-miR-506-3p hsa-miR-6086
